Organism: Homo sapiens
Source: Enrichr library DisGeNET
Set type: genes associated with a disease
Resource: https://www.disgenet.org

Genes (12):
- ATP12A (ATPase H+/K+ transporting non-gastric alpha2 subunit)
- ATP6V0A2 (ATPase H+ transporting V0 subunit a2)
- BCL2 (BCL2 apoptosis regulator)
- CD34 (CD34 molecule)
- CLCN7 (Cl-/H+ antiporter 7)
- OSTM1 (osteoclastogenesis associated transmembrane protein 1)
- RAC1 (Rac family small GTPase 1)
- RAC2 (Rac family small GTPase 2)
- RGS10 (regulator of G protein signaling 10)
- SNX10 (sorting nexin 10)
- TCIRG1 (T cell immune regulator 1, ATPase H+ transporting V0 subunit a3)
- TNFSF11 (TNF superfamily member 11)

Set: Infantile malignant osteopetrosis
